oxidative phosphorylation
Dictyostelium discoideum, Gene Ontology annotations

The phosphorylation of ADP to ATP that accompanies the oxidation of a metabolite through the operation of the respiratory chain. Oxidation of compounds establishes a proton gradient across the membrane, providing the energy for ATP synthesis.

Identifier: GO:0006119
Synonyms: respiratory-chain phosphorylation
Parent terms: is a aerobic respiration
Child terms with annotated genes: aerobic electron transport chain (26); ATP synthesis coupled electron transport (29); proton motive force-driven mitochondrial ATP synthesis (3)
Aspect: biological process
Evidence codes: IEA electronic annotation

Genes annotated directly: involved in, IEA (4):
- cxeA (cytochrome c oxidase subunit V)
- cxfA (cytochrome c oxidase subunit VI)
- DDB_G0284693 (hypothetical protein)
- cox1/2

Further genes annotated to more specific terms (31):
- atp5b (ATP synthase beta chain, mitochondrial)
- atp5e (ATP synthase epsilon chain, mitochondrial)
- atp5O (mitochondrial F1 complex ATP synthase, O subunit)
- cox3
- cxgE (cytochrome c oxidase subunit VIIe)
- cxgS (cytochrome oxidase subunit VIIs)
- cyc1 (cytochrome c1)
- cytB
- cytC (cytochrome c)
- DDB_G0267552 (hypothetical protein)
- DDB_G0283669 (ubiquinol-cytochrome-c reductase subunit)
- DDB_G0284799 (CHCH domain-containing protein)
- DDB_G0285021 (hypothetical protein)
- DDB_G0293946 (DUF339 family protein)
- dgk (deoxyguanosine kinase)
- nad11
- nad4
- nad4L
- nad5
- nad7
- ndufs8 (NADH dehydrogenase Fe-S protein 8)
- ndufv1 (NADH dehydrogenase ubiquinone flavoprotein 1)
- ndufv2 (NADH dehydrogenase)
- roco4 (ROCO family protein kinase)
- sdhA (complex II, flavoprotein subunit)
- sdhC (complex II, cytochrome b560 subunit)
- sdhD (complex II, cytochrome b small subunit)
- ucr (Rieske iron-sulfur protein)
- uqcrb (cytochrome bd ubiquinol oxidase, 14 kDa subunit)
- uqcrh (ubiquinol-cytochrome-c reductase hinge protein)
- uqcrq (cytochrome b-c1 complex subunit 8)
